# GO0015780 nucleotide sugar transport

Organism: Mus musculus
Source: miEAA, miRWalk GO mature

microRNAs (1):
- mmu-miR-30e-5p
